# cyb5a

Organism: Homo sapiens
Source: Harmonizome dataset GeneRIF Biological Term Annotations
Set type: biological term
Association: gene-biological term associations from literature-supported statements describing functions of genes
Measurement: association by literature curation

cytochrome b5 type A (microsomal). The protein encoded by this gene is a membrane-bound cytochrome that reduces ferric hemoglobin (methemoglobin) to ferrous hemoglobin, which is required for stearyl-CoA-desaturase activity. Defects in this gene are a cause of type IV hereditary methemoglobinemia. Three transcript variants encoding different isoforms have been found for this gene. [provided by RefSeq, Jun 2010] (NCBI Entrez Gene Database, 1528)

Genes (4):
CYB5A, HSD3B2, RNF10, TRAF6
